# hsa-miR-6812-5p

Organism: Homo sapiens
Source: DIANA-TarBase v9

Targets supported by HITS-CLIP (18):
ADAM23, ADGRL3, CDKL3, CPEB3, EEF1A2, FAT3, FOXG1, GDI1, HLF, NAALAD2, NPTX1, PURB, RND1, RRAGA, SEC31A, TOLLIP, UNC13A, ZRANB2
